cortisone acetate
Homo sapiens, DrugCentral

Targets (8):
- ANXA1 (annexin A1): cytosolic other
- FNTA (farnesyltransferase, CAAX box, subunit alpha): pIC50 4.85; enzyme
- FNTB (farnesyltransferase, CAAX box, subunit beta): pIC50 4.85; enzyme
- KCNA1 (potassium voltage-gated channel subfamily A member 1): pEC50 4.48; ion channel
- NR3C1 (nuclear receptor subfamily 3 group C member 1): agonist; mechanism of action; pKd 6.02; nuclear hormone receptor
- SERPINA6 (serpin family A member 6): pKi 6.89; secreted
- SHBG (sex hormone binding globulin): pKd 6.43; secreted
- SLC47A1 (solute carrier family 47 member 1): pIC50 4.67; transporter
